Refractive Errors
Homo sapiens, Enrichr library DisGeNET

Set type: genes associated with a disease
Resource: https://www.disgenet.org

Genes (45):
- ACTC1 (actin alpha cardiac muscle 1)
- APC (APC regulator of Wnt signaling pathway)
- APLP2 (amyloid beta precursor like protein 2)
- ARID2 (AT-rich interaction domain 2)
- BLOC1S1-RDH5 (BLOC1S1-RDH5 readthrough)
- C14orf39 (chromosome 14 open reading frame 39)
- CHRNG (cholinergic receptor nicotinic gamma subunit)
- CNDP2 (carnosine dipeptidase 2)
- DKK1 (dickkopf Wnt signaling pathway inhibitor 1)
- DNAH9 (dynein axonemal heavy chain 9)
- ECEL1 (endothelin converting enzyme like 1)
- FZD5 (frizzled class receptor 5)
- GJD2 (gap junction protein delta 2)
- GRIA4 (glutamate ionotropic receptor AMPA type subunit 4)
- GRM6 (glutamate metabotropic receptor 6)
- HGF (hepatocyte growth factor)
- KCNQ5 (potassium voltage-gated channel subfamily Q member 5)
- LAMA2 (laminin subunit alpha 2)
- LRP2 (LDL receptor related protein 2)
- MAP2K1 (mitogen-activated protein kinase kinase 1)
- MMP3 (matrix metallopeptidase 3)
- MMP9 (matrix metallopeptidase 9)
- MYO1D (myosin ID)
- NRL (neural retina leucine zipper)
- PAX6 (paired box 6)
- PCCA (propionyl-CoA carboxylase subunit alpha)
- PLXNA2 (plexin A2)
- PTPRR (protein tyrosine phosphatase receptor type R)
- RASGRF1 (Ras protein specific guanine nucleotide releasing factor 1)
- RBFOX1 (RNA binding fox-1 homolog 1)
- RDH5 (retinol dehydrogenase 5)
- RHO (rhodopsin)
- RORB (RAR related orphan receptor B)
- SERPINI2 (serpin family I member 2)
- SFRP1 (secreted frizzled related protein 1)
- SHISA6 (shisa family member 6)
- SLC14A2 (solute carrier family 14 member 2)
- SLC38A1 (solute carrier family 38 member 1)
- SOX2 (SRY-box transcription factor 2)
- TIMP1 (TIMP metallopeptidase inhibitor 1)
- TJP2 (tight junction protein 2)
- TOX (thymocyte selection associated high mobility group box)
- VIPR2 (vasoactive intestinal peptide receptor 2)
- WNT2B (Wnt family member 2B)
- ZMAT4 (zinc finger matrin-type 4)
